alcohol effect
Homo sapiens, DisGeNET, all sources

UMLS: C0678356
Class: Disease or Syndrome

Score below 0.1, mostly text-mined (13):
AIF1, ALDH1A1, ALDH2, TSPO, CRH, FKBP4, FKBP5, GRIN2A, HIF1A, MAFD2, PGF, PTPRZ1, PTPN5
